Organism: Caenorhabditis elegans
Source: WormEnrichr library Coexpression Predicted GO Biological Process 2018
Set type: genes predicted for the term from their co-expression with genes already linked to it

Genes (200):
ckr-2, pac-1, soc-2, apl-1, ZC190.4, unc-49, jph-1, slo-1, blmp-1, kin-20, zfp-1, hda-4, unc-115, qui-1, unc-73, syg-1, rimb-1, dep-1, unc-79, atgp-1, shn-1, clip-1, sma-9, unc-43, plc-1,
egl-44, gpa-7, dys-1, snf-11, F43B10.1, pdfr-1, unc-53, B0198.3, unc-68, glc-3, dgk-1, dpy-23, exc-7, tax-6, ubc-17, mlk-1, unc-77, alg-1, plx-2, eff-1, unc-86, kcc-2, egl-13, unc-6, dsh-1,
pat-12, jmjd-3.1, tyra-3, sem-4, sad-1, tbc-16, sol-1, dlk-1, myrf-1, nep-2, pat-4, saeg-1, unc-104, mca-2, rpm-1, cgef-1, rrc-1, ptl-1, nhr-3, egl-10, unc-58, unc-13, unc-9, trk-1, tpa-1,
ptb-1, cca-1, slo-2, madd-2, deb-1, cha-1, frm-3, lin-14, gar-2, lad-2, unc-96, vab-3, snt-4, tom-1, unc-64, klc-2, daf-5, C17H11.6, unc-16, unc-2, mig-15, mapk-15, hlh-30, kin-1, eps-8,
stn-1, unc-10, feh-1, dyn-1, unc-80, unc-103, che-12, che-3, tmc-1, ddr-1, ccb-1, lgc-39, spc-1, ptp-3, nlg-1, camt-1, asd-2, sup-12, gar-3, smp-1, egl-30, pat-2, syd-1, unc-41, cfi-1,
glr-5, daf-19, cdka-1, unc-83, F10E7.9, lin-2, trp-2, dop-5, lin-59, syg-2, hlb-1, ftt-2, jac-1, cmk-1, acy-1, mrp-1, apa-2, mig-6, mig-10, gbb-2, unc-82, rfip-1, cpna-5, exc-5, jnk-1,
ida-1, kin-36, unc-36, lin-18, unc-112, marc-5, aex-3, zoo-1, egl-8, unc-44, glr-1, unc-14, tag-180, egl-15, rbf-1, ceh-18, syd-2, dre-1, pry-1, pde-4, sup-37, cab-1, F21D12.3, rgs-1, uig-1,
egl-2, unc-7, ldb-1, zag-1, egl-19, unc-18, abts-3, cdk-14, gpcp-1, lin-17, unc-70, dyc-1, zfh-2, madd-4, bug-1, sng-1, kin-29, svh-5, Y67D8C.9, mec-1, gpb-1, lrch-1, rab-3, gbb-1, hif-1

Gene list: regulation of establishment or maintenance of cell polarity (GO:0032878)
